# SRCAP (Snf2 related CREBBP activator protein)

Organism: Homo sapiens
Source: ChEA3 tissue library, colon
Content: genes co-expressed with the factor in samples of this tissue

Co-expressed genes (300):
KMT2D, EP400, SRRM2, ARID1A, CREBBP, SPEN, HCFC1, EP300, ANKRD52, POLR2A, BAZ2A, PRR12, POM121, NCOA6, SETD5, BRD4, PRRC2B, ANKRD11, SMARCC2, ATP2A2, GBF1, DOT1L, NCOR2, ATN1, SETD1B,
YLPM1, SON, MED12, ATXN2L, TET3, SMG7, SCAF4, MDC1, SETD1A, PRRC2A, POM121C, ZNF609, SEC16A, TNRC6A, SF3A1, GPATCH8, MAML1, DCAF7, SAMD4B, KMT2B, PRPF8, PRRC2C, NUP214, LARP4B, PHF2,
ZNF142, BCL9L, RAI1, SMG6, SKI, BCORL1, TRRAP, ZNF592, ITPR3, ZMIZ1, PPRC1, PHF8, CNOT3, TNRC18, KMT2A, PCNX3, SUPT6H, PATL1, POGZ, FAM193A, LARP1, SF1, ACIN1, ATXN1L, CIC,
HECTD4, RFX7, WASF2, ABCC1, HNRNPA3, AP3D1, FUS, WNK1, SMARCA4, ARHGEF11, RAPGEF1, SRRM1, DIP2A, MAP4, GATAD2B, KHSRP, ATXN7, SNRNP200, HUWE1, MT-ND5, UBAP2L, DROSHA, GSE1, PKD1P6, KDM2A,
HIPK2, PDE4A, SSH1, GTF3C1, MTCL2, MYO9B, GNB1, CLCN6, USP36, AP2A2, EIF4G1, UBR4, TMEM131, SUFU, RP11-384K6.6, PIEZO1, BAG6, KANSL1, CABIN1, SREBF2, CAMTA2, ATF7, ATP11A, RAVER1, ZNF384,
HNRNPUL1, SYMPK, ILF3, ANKHD1-EIF4EBP3, CASP2, ZCCHC14, FNBP4, UBP1, CICP14, FLII, SFSWAP, DVL3, CRAMP1, CBL, BRPF3, WASH5P, RBM33, MTOR, SIN3A, SIN3B, BRD3, PHC1P1, FASN, MLLT1, HNRNPD,
RP4-816N1.8, PHRF1, NFAT5, KMT2E, GOLGA8K, BAHCC1, HNRNPUL2-BSCL2, FOXJ3, TSSK4, ZC3H18, AHDC1, MNT, ZNF318, CHAMP1, DAG1, MED13L, MGRN1, RNF111, PAK2, PITPNM2, DIAPH1, SETD2, TBC1D9B, DNAH1, CASC3,
EXOC7, ZKSCAN8, NSD2, BCL9, ZC3H4, DCAF1, NFIC, ASXL2, NFE2L1, RP11-1212A22.1, DCAF5, PTBP1, CPSF1, AC093162.5, JARID2, REXO1, PABPC1, STK36, ARHGAP17, WIZ, NACC1, MECP2, MKI67, NOTCH1, KIAA1671,
CDK12, ATP13A1, AGO2, CIZ1, MEGF8, GANAB, ZC3H13, LENG8, TBC1D9, MICAL3, UPF1, SLC23A2, UBE2O, PNN, NPIPB4, CRTC3, CTD-2318O12.1, RBM25, CMIP, SUGP2, TEP1, CHERP, R3HDM1, STRN4, NDST1,
NALF2, SOS1, BRD1, RIPOR1, PKD1P5, NUMA1, EIF4G3, CH17-431G21.1, TAF4, DHX38, SAFB, LDB1, BICRAL, UBE3B, ERC1, MAU2, ARHGAP39, BRD2, PI4KA, HIVEP3, ADD1, ZC3H7A, RERE, DGCR8, TRIO,
PROB1, PABPC4, SLC6A17, LRRFIP1, ENTPD4, PRKXP1, WDR26, QSER1, ARHGEF7, ZFHX2, CHD3, AKAP12, PPP1R9B, CELF1, SELENON, MTX3, DNMBP, FBRSL1, PCGF3, HERC2, TIAL1, ELFN2, PIP5K1C, MT-ND4, ATXN2,
TECTA, TSC1, TAOK2, RP11-326C3.16, ZC3H7B, CDC42BPB, RREB1, LTB4R2, KDM3B, SGSM2, DOCK6, TAB2, SAFB2, MADD, TRIM25, DNHD1, LATS1, BPTF, FAM171A1, TGOLN2, MINK1, INTS1, RP11-667M19.9, HYOU1, MED24
